Organism: Homo sapiens
Source: Harmonizome dataset CCLE Cell Line Proteomics
Set type: cell line
Association: gene-cell line associations by differential expression of genes across cell lines
Measurement: protein expression by mass spectrometry

Genes (331):
ARHGEF6, TEAD3, SMDT1, ATG2A, PLEKHF2, HGF, CLDN3, KMT2D, GTF2A1, TNFAIP3, STAT5B, GALNS, ACAP3, ZNHIT6, ACVR1B, AFTPH, ARSL, ERN1, SEC24D, CRYBG1, SET, RAP2A, SAMD4A, KRT35, FNIP1,
ANKRD52, PTCD2, ALDH1A2, POSTN, MPZL1, PCOLCE, BCL2L11, SAXO6, HGSNAT, PEG10, SLC39A14, CDK13, KLC3, TTL, STMN3, PRDM2, CDC37L1, LDAH, SUDS3, EXOSC3, HLA-C, NSF, PHLDB1, TRUB1, HNRNPUL2,
PRDX4, KRT79, NR2F2, RP2, TRIM3, IGBP1, APLF, ACOT4, KDM3B, SLC67A1, MAP4, MIGA1, ATP6V1G1, TP53I11, LPIN3, TBC1D23, EGFR, SMARCAL1, SCARB1, NUP42, POC1B-GALNT4, SPOP, C11orf68, CTDSP1, U2SURP,
RNPEP, NUDT16, RPLP2, ANAPC11, CD14, NOTCH3, ZYG11B, TRMT61B, WIPF2, MRPL38, OXNAD1, RAP2B, CCDC8, SP2, GOLGA3, POP1, SEC24A, CDH11, PEX19, PPP1R21, DNAJB14, BCL2L1, TUBB6, ATP5MJ, PSMA1,
IFT172, DNAJC13, MYO1E, VASP, ANO6, KNOP1, NHSL1, GTSE1, CTIF, PODXL2, URI1, CNTRL, LIMS1, GGNBP2, UBE2Q1, CNOT10, MOGS, HOMER1, VMA21, FOSL2, YEATS4, LYPLA1, SMARCA4, TACSTD2, PSMA5,
TBCEL, NISCH, RINT1, GPT2, STAU2, CLCN3, IER3IP1, LEPROT, ATXN1L, KRT18, ALG12, IREB2, TACO1, NFIB, CST3, RPA2, BCL10, SETD7, LIMA1, SURF4, NEO1, MLH1, ZBTB7A, ARRDC1, EIF4G1,
ZC3H7B, TPM2, GIGYF1, KIF4B, FUBP1, SHARPIN, KHSRP, MALSU1, RUVBL2, CLK1, TOM1, CALB2, SMIM7, PDE4D, SLC4A1AP, P4HB, OFD1, BIRC6, ECI2, KLF4, GSE1, SPARC, LRRFIP1, SEC31A, HMGCR,
RAVER1, CLN3, RNASEH2A, CHD4, INO80, NSMCE3, CEMIP, SSR3, TES, TEX2, NUMB, HNRNPC, ELMO1, NPAT, DHCR24, RNF34, SC5D, ABCA3, MYL4, NIP7, TRIM65, ELK1, TOMM22, ZC2HC1A, ATG16L1,
GEMIN6, CISD3, SLC25A52, MCM8, ITM2B, AGPAT2, CACNA1A, DNAAF10, PFKM, CEBPA, STN1, ELF2, HADHA, ABL1, ANAPC10, CTNND1, ALB, SHMT2, DYNLT3, KIF2A, PEPD, PPIL3, RPS9, NBEAL1, FSTL1,
PDIA3, EDC4, CSRP3, USP54, RPS5, FMR1, CIAPIN1, TFB2M, FOXRED2, AREG, RPL17, NDUFC2, PYCR3, DDHD2, EIF5A, SEC24C, MED29, ZMYM1, CLASP1, CUL7, COX14, CSDE1, AHSG, EIF2S2, LIG1,
PRPF6, RNGTT, XPO1, SLC44A1, RPS6KC1, POLR2A, UBE2A, SF3B6, BTN3A3, SPNS1, SMUG1, DCAF7, ECE1, RRP7A, TOMM34, HEATR3, PDCD7, UVSSA, SRRM1, UBL3, CPEB3, POP5, CLPB, PLCD1, ERAL1,
SFXN3, SGO1, FKBP5, TRIM11, DDX47, NUDT6, UBAP1, NDEL1, YTHDF1, VKORC1L1, KAT14, AHNAK, YEATS2, EML5, DNAJB6, PDE4DIP, COPS8, LXN, CFAP100, TSKU, TSPAN31, H2BC11, TAF9, CDC42BPB, COPG2,
ILF3, UBLCP1, GOLPH3L, CASK, IQGAP1, RAP1A, KTN1, LBR, XRCC1, PRDX6, COXFA4, ZFPL1, EIF6, C3orf38, R3HDM4, PRUNE1, SPOCK1, CCT3, CDV3, MAGI1, ANTXR2, BOLA3, HTATSF1, PKM, ANAPC5,
RBCK1, SCRN3, SRP19, IGSF3, HDAC9, CSNK2A1

Gene set: NCIH1048_LUNG
Small Cell Lung Cancer cell line (Cancer Cell Line Encyclopedia)
Link: https://depmap.org/portal/cell_line/NCIH1048_LUNG
